Pathway: UDP-N-acetyl-D-glucosamine biosynthesis II
Species: Homo sapiens
Database: Biocyc, Enrichment Map gene sets
Identifier: UDPNACETYLGALSYN-PWY

Genes (11):
- HK1 (hexokinase 1)
- UAP1 (UDP-N-acetylglucosamine pyrophosphorylase 1)
- HK2 (hexokinase 2)
- GPI (glucose-6-phosphate isomerase)
- GFPT2 (glutamine--fructose-6-phosphate transaminase 2)
- PGM3 (phosphoglucomutase 3)
- HK3 (hexokinase 3)
- HKDC1 (hexokinase domain containing 1)
- GCK (glucokinase)
- GFPT1 (glutamine--fructose-6-phosphate transaminase 1)
- GNPNAT1 (glucosamine-phosphate N-acetyltransferase 1)
